Organism: Danio rerio
Source: Alliance of Genome Resources disease annotations
Evidence codes: IEA electronic annotation

Associated genes (2):
- il1fma (interleukin-1 family member A): implicated via orthology, IEA based on IL1RN (Hsa)
- il15 (interleukin 15): marker via orthology, IEA based on Il15 (Rno)

Disease: listeriosis
A primary bacterial infectious disease that results in infection, has material basis in Listeria monocytogenes, which is transmitted by ingestion of contaminated food or raw milk or transmitted by congenital method. Ingestion of Listeria by pregnant women has symptom nausea, has symptom vomiting, has symptom diarrhea, has symptom fever, has symptom malaise, has symptom back pain, and has symptom headache. Maternal infection with Listeria can result in chorioamnionitis, premature labor, spontaneous abortion, or stillbirth.
Identifier: DOID:11573
Synonyms: infection by listeria monocytogenes; Listeria Infection; Listeria Infections; Listerioses
Parent terms: is a primary bacterial infectious disease; is a Gram-Positive Bacterial Infections
